Gene list: BTBD10
Species: Homo sapiens
Database: Harmonizome dataset Pathway Commons Protein-Protein Interactions
Description: BTB (POZ) domain containing 10.  (NCBI Entrez Gene Database, 84280)
Link: http://www.ncbi.nlm.nih.gov/gene/84280
Set type: interacting protein
Association: protein-protein associations from low-throughput or high-throughput protein-protein interaction data
Measurement: association by data aggregation

Genes (10):
- ACIN1 (apoptotic chromatin condensation inducer 1)
- CDC37 (cell division cycle 37, HSP90 cochaperone)
- CUL3 (cullin 3)
- DLG5 (discs large MAGUK scaffold protein 5)
- FOS (Fos proto-oncogene, AP-1 transcription factor subunit)
- LAMA5 (laminin subunit alpha 5)
- MAPK3 (mitogen-activated protein kinase 3)
- PPP1CA (protein phosphatase 1 catalytic subunit alpha)
- PPP1CC (protein phosphatase 1 catalytic subunit gamma)
- UBC (ubiquitin C)
